Organism: Homo sapiens
Source: Harmonizome dataset HuBMAP ASCT+B Augmented with RNA-seq Coexpression
Set type: cell type
Association: gene-cell type associations from curated genetic association studies
Measurement: association by various assays and literature curation

Genes (32):
- CD40LG (CD40 ligand)
- GZMK (granzyme K)
- SH2D1A (SH2 domain containing 1A)
- CD3D (CD3 delta subunit of T-cell receptor complex)
- ZAP70 (zeta chain of T cell receptor associated protein kinase 70)
- GZMH (granzyme H)
- GZMA (granzyme A)
- PRF1 (perforin 1)
- ITK (IL2 inducible T cell kinase)
- TRBV5-1 (T cell receptor beta variable 5-1)
- CD5 (CD5 molecule)
- TRAT1 (T cell receptor associated transmembrane adaptor 1)
- TRBC1 (T cell receptor beta constant 1)
- CD3G (CD3 gamma subunit of T-cell receptor complex)
- CD6 (CD6 molecule)
- THEMIS (thymocyte selection associated)
- GPR171 (G protein-coupled receptor 171)
- TRBV7-2 (T cell receptor beta variable 7-2)
- SIRPG (signal regulatory protein gamma)
- ICOS (inducible T cell costimulator)
- TRBV19 (T cell receptor beta variable 19)
- CD96 (CD96 molecule)
- CD247 (CD247 molecule)
- KLRB1 (killer cell lectin like receptor B1)
- UBASH3A (ubiquitin associated and SH3 domain containing A)
- CD2 (CD2 molecule)
- CD8B (CD8 subunit beta)
- CD8A (CD8 subunit alpha)
- GZMB (granzyme B)
- GNLY (granulysin)
- CD4 (CD4 molecule)
- CD3E (CD3 epsilon subunit of T-cell receptor complex)

Gene list: Kidney_CT1_T Cell
